Gene set: PMC5364060-NIHMS808256-supplement-supp table1.xlsx-LG1 Pathways Down - Genes-Androgen Response
Species: Homo sapiens
Database: Enrichr library Rummagene signatures
Study: PMC5364060
Set type: gene sets mined from supplementary tables of open-access papers
Resource: https://rummagene.com/

Labelled down (47):
- ABCC4 (ATP binding cassette subfamily C member 4 (PEL blood group))
- ACSL3 (acyl-CoA synthetase long chain family member 3)
- ACTN1 (actinin alpha 1)
- AKT1 (AKT serine/threonine kinase 1)
- ALDH1A3 (aldehyde dehydrogenase 1 family member A3)
- ANKH (ANKH inorganic pyrophosphate transport regulator)
- ARID5B (AT-rich interaction domain 5B)
- AZGP1 (alpha-2-glycoprotein 1, zinc-binding)
- B4GALT1 (beta-1,4-galactosyltransferase 1)
- CENPN (centromere protein N)
- DHCR24 (24-dehydrocholesterol reductase)
- ELL2 (elongation factor for RNA polymerase II 2)
- ELOVL5 (ELOVL fatty acid elongase 5)
- FADS1 (fatty acid desaturase 1)
- FKBP5 (FKBP prolyl isomerase 5)
- GSR (glutathione-disulfide reductase)
- H1-0 (H1.0 linker histone)
- HERC3 (HECT and RLD domain containing E3 ubiquitin protein ligase 3)
- HOMER2 (homer scaffold protein 2)
- HPGD (15-hydroxyprostaglandin dehydrogenase)
- INPP4B (inositol polyphosphate-4-phosphatase type II B)
- INSIG1 (insulin induced gene 1)
- ITGAV (integrin subunit alpha V)
- KRT19 (keratin 19)
- KRT8 (keratin 8)
- LIFR (LIF receptor subunit alpha)
- MAF (MAF bZIP transcription factor)
- MAP7 (microtubule associated protein 7)
- NDRG1 (N-myc downstream regulated 1)
- NGLY1 (N-glycanase 1)
- NKX3-1 (NK3 homeobox 1)
- PDLIM5 (PDZ and LIM domain 5)
- PGM3 (phosphoglucomutase 3)
- PIAS1 (protein inhibitor of activated STAT 1)
- PLPP1 (phospholipid phosphatase 1)
- PTK2B (protein tyrosine kinase 2 beta)
- RPS6KA3 (ribosomal protein S6 kinase A3)
- SELENOP (selenoprotein P)
- SLC38A2 (solute carrier family 38 member 2)
- SMS (spermine synthase)
- SPCS3 (signal peptidase complex subunit 3)
- SRF (serum response factor)
- STK39 (serine/threonine kinase 39)
- TNFAIP8 (TNF alpha induced protein 8)
- TPD52 (tumor protein D52)
- UAP1 (UDP-N-acetylglucosamine pyrophosphorylase 1)
- UBE2J1 (ubiquitin conjugating enzyme E2 J1)
